BIOCARTA_GABA_PATHWAY
Homo sapiens, MSigDB 2026.2.Hs, BioCarta pathways

Gamma-aminobutyric Acid Receptor Life Cycle. Gamma-amino butyric acid (GABA) is an inhibitory neurotransmitter that acts at synapses through binding to ligand-gated ion channels, the GABA receptors. Clustering of the GABA-A receptor chloride channel alters receptor pharmacology on the cell surface and reduced clustering of the GABA receptor is associated with anxiety. GABA-A interacts with several proteins that modulate its clustering, endocytosis, and recycling or degradation. Plic-1 is a ubiquitin-like protein that binds to GABA-A receptors and causes them to accumulate at inhibitory synapses. Gephyrin interacts with the cytoplasmic domain of GABA-A, and with microtubules, bringing receptors together in plasma microdomains. Curiously, Gephyrin appears to be a bifunctional protein, with a domain involved in molybdenum metabolism. Another protein interacting with the GABA-A receptor is GABARAP, a microtubule-associated protein. Anchoring of the GABA-A receptor to GABARAP helps to cluster the receptor at the synaptic termini and to mediate fast synaptic transmission. GABARAP may mediate interaction of gephyrin with the GABA-A receptor and gephyrin may stabilize clusters by forming multimeric structures. GABARAP and gephyrin may play more of a role in receptor sorting and transport to the cell surface than in anchoring to the cytoplasm, since at inhibitory synapses GABARAP appears to associated with transport vesicles rather than the cell surface. The association of GABARAP with NSF (N-ethyl maleimide sensitive factor), a protein involved in intracellular vesicle transport, supports this hypothesis.

Members (10):
GABARAP, GABRA1, GABRA2, GABRA3, GABRA4, GABRA5, GABRA6, GPHN, NSF, UBQLN1
